Organism: Mus musculus
Source: Gene Ontology annotations
Aspect: cellular component
Evidence codes: IDA direct assay; IEA electronic annotation; ISO sequence orthology

Genes annotated directly (4):
- Gabbr1 (gamma-aminobutyric acid type B receptor subunit 1): part of, IDA (part of brain) PMID:20400944; IEA
- Tas1r3 (taste receptor, type 1, member 3): part of, IEA; ISO
- Tas1r2 (taste receptor, type 1, member 2): part of, IEA; ISO
- Grm1 (glutamate receptor, metabotropic 1): part of, IEA; ISO

Further genes annotated to more specific terms (5):
- Calcrl (calcitonin receptor-like)
- Gabbr2 (gamma-aminobutyric acid type B receptor subunit 2)
- Gpr156
- Ramp2 (receptor (calcitonin) activity modifying protein 2)
- Ramp3 (receptor (calcitonin) activity modifying protein 3)

GO term: G protein-coupled receptor dimeric complex
A protein complex that contains two G protein-coupled receptors.
Identifier: GO:0038037
Synonyms: G-protein coupled receptor dimer; G-protein coupled receptor dimeric complex; GPCR dimer
Parent terms: is a G protein-coupled receptor complex
Child terms with annotated genes: G protein-coupled receptor homodimeric complex (1); G protein-coupled receptor heterodimeric complex (3); G protein-coupled GABA receptor complex (2); adrenomedullin receptor complex (3)
